Banded collagen fibril
Homo sapiens, Enrichr library Jensen COMPARTMENTS

Set type: proteins located in a subcellular compartment
Resource: http://compartments.jensenlab.org/

Genes (9):
- COL27A1 (collagen type XXVII alpha 1 chain)
- COL11A1 (collagen type XI alpha 1 chain)
- COL3A1 (collagen type III alpha 1 chain)
- COL1A2 (collagen type I alpha 2 chain)
- COL5A1 (collagen type V alpha 1 chain)
- COL1A1 (collagen type I alpha 1 chain)
- COL2A1 (collagen type II alpha 1 chain)
- COL5A2 (collagen type V alpha 2 chain)
- COL5A3 (collagen type V alpha 3 chain)
